mitotane
Homo sapiens, DrugCentral

Targets (10):
- ADORA3 (adenosine A3 receptor): pKi 5.376; gpcr
- ADRA2A (adrenoceptor alpha 2A): pKi 5.56; gpcr
- CYP11A1 (cytochrome P450 family 11 subfamily A member 1): inhibitor; mechanism of action; enzyme
- CYP11B1 (cytochrome P450 family 11 subfamily B member 1): inhibitor; mechanism of action; enzyme
- FDX1 (ferredoxin 1): unclassified
- HTR2B (5-hydroxytryptamine receptor 2B): pKi 5.512; gpcr
- HTR6 (5-hydroxytryptamine receptor 6): pKi 6.186; gpcr
- SLC6A2 (solute carrier family 6 member 2): pKi 6.09; transporter
- SLC6A3 (solute carrier family 6 member 3): pKi 6.1; transporter
- SLC6A4 (solute carrier family 6 member 4): pKi 5.796; transporter
